Organism: Homo sapiens
Source: miEAA, NPInter mature

microRNAs (17):
hsa-miR-139-3p, hsa-miR-181b-3p, hsa-miR-186-3p, hsa-miR-326, hsa-miR-330-3p, hsa-miR-370-3p, hsa-miR-378a-5p, hsa-miR-378b, hsa-miR-378c, hsa-miR-378d, hsa-miR-378e, hsa-miR-378f, hsa-miR-378h, hsa-miR-378i, hsa-miR-422a, hsa-miR-425-5p, hsa-miR-6893-3p

microRNA set: RP11-75N4.2
